Organism: Danio rerio
Source: FishEnrichr library Phenotype GeneRIF
Set type: genes linked to the term through PubMed papers that mention both

Genes (9):
- apol1 (apolipoprotein L1)
- brca2 (BRCA2 DNA repair associated)
- cdc42 (cell division cycle 42)
- fat1a (FAT atypical cadherin 1a)
- kmo (kynurenine 3-monooxygenase)
- nphs1 (NPHS1 adhesion molecule, nephrin)
- rac1a (Rac family small GTPase 1a)
- srgap2 (SLIT-ROBO Rho GTPase activating protein 2)
- usp40 (ubiquitin specific peptidase 40)

Gene list: renal filtration
